# positive regulation of gluconate transmembrane transport

Organism: Schizosaccharomyces pombe
Source: Gene Ontology annotations
Aspect: biological process
Evidence codes: IMP mutant phenotype

Any process that activates or increases the frequency, rate or extent of the directed movement of gluconate across a membrane by means of some agent such as a transporter or pore.

Genes annotated directly (1):
- gti1 (gluconate transmembrane transporter inducer Gti1): involved in, IMP PMID:9372449

Identifier: GO:0035432
Synonyms: positive regulation of gluconate membrane transport; up regulation of gluconate transport; up-regulation of gluconate transport; upregulation of gluconate transport
Parent terms: is a positive regulation of organic acid transport; is a positive regulation of transmembrane transport; is a regulation of gluconate transmembrane transport
Regulates: positively regulates gluconate transmembrane transport
